microRNA set: growth cone filopodium (GO:1990812)
Species: Rattus norvegicus
Database: miEAA, GO Annotations indirect mature

microRNAs (1):
rno-miR-195-5p
